Transcription factor: ZNF624 (zinc finger protein 624)
Species: Homo sapiens
Database: ChEA3 tissue library, pancreas
Content: genes co-expressed with the factor in samples of this tissue

Co-expressed genes (300):
ZFAND4 AGTPBP1 ZNF484 ZNF805 CSNK1G3 MYNN GPATCH11 ACAP2 SDE2 SP4 ZFX VCPIP1 BLTP3B DYRK1A MIER3 ZNF420 WAPL ZNF625 CCSAP FBXL3 KLHL11 EPM2A SETX CEP120 HACE1
CNOT6L DDX6 RAPGEF6 TBCEL MCM9 MARCHF7 ZNF35 PTPN4 HMG20A LIN54 TMEM170B ZNF845 PGGT1B NEK4 TRIM23 LCORL ZNF518B SRFBP1 RO60 ZNF510 CYLD REPS1 HIPK3 NCOA2 SBNO1
ZNF570 RMND5A KDM4C GNPDA2 ZRANB1 ZZZ3 KLHL8 LIN7C PARG MAN1A2 UBE2W AP4E1 ZBTB1 FNIP1 EPS15 MTMR10 ZNF267 ZNF227 DMXL1 SMU1 ZNF107 METTL14 PDIK1L ZBTB14 ELF2
RP1-43O17.1 ZYG11B MRPS31P4 EAF1 CDC42SE2 RAB33B METTL25 ZNF418 LRRC37A15P XKRYP4 XKRYP5 OR8U8 GDAP2 SAMTOR SNX4 STX17 IGLVI-38 CARNMT1 NBAS SLAIN1 ZBTB33 TSPY18P TSPY19P ZNF680 ZNF100
IGHVII-51-2 RLF SMARCA5 ZNF257 ZNF678 HBS1L KBTBD8 SPAST ZNF614 TSPY14P RP11-118E9.1 EPC2 RP11-380N8.6 TTBK2 PIKFYVE ZKSCAN2 ZNF699 WDR47 PIK3C3 RP11-163I18.2 THAP5 SENP6 R3HCC1L SGTB NSUN3
LARP1BP3 TASOR RP11-541G7.4 RSBN1 RP11-373F14.1 RP11-439I14.3 KAT14 DUSP19 SPOPL RC3H1 WDR20 ZNF14 SLC25A1P2 RP11-255H23.2 ZNF106 RBMY1KP ZNF148 AGGF1 TSPY21P ZNF136 TPK1 FAM169A OR7G15P MKLN1 TMPPE
IGLV3-30 FAM90A22 CLUHP2 RP11-726G23.11 USP45 RP11-21I4.4 ARHGAP5 RP11-417P24.1 RP1-281E18.1 EIF4E3 RP11-432M8.21 RPL31P53 PHC3 KIAA0825 RP11-593P24.4 IGKV2OR2-7 IGKV2OR2-7D TADA1 KLHL15 RAB21 AC005176.1 XPO4 KRTAP9-10P AFG1L RAB30
ZNF350 IGKV3-25 KIAA1586 RP11-529A4.15 REXO1L5P CTC-360J11.6 OPA1 RANBP9 RP11-379J13.1 RP11-20E23.1 DMGDH SHOC2 RP11-701P16.3 RP11-48L13.1 EFL1 IGHV8-51-1 TRMO MTND3P7 PAN3 ZBED6 IGHVII-60-1 DDX59 RP3-380C13.2 RP11-432M8.4 ZNF407
FBXW7 SAMD3 USP37 AC098784.1 OBI1 IGKV2-38 DNAJC19P3 ZNF652 IGKV2-23 IGHVIII-5-2 GNG5P1 ZNF727 RAB9AP2 ZBTB6 USP9YP30 ZNF112 RP11-401E14.3 COPS4 ATF2 UBE3A CDY18P RAB9AP5 RC3H2 MEF2AP1 FBXL4
ANKRD42 CEP85L AARS1P1 RP1-321E8.4 KRTAP3-4P DUX4L21 PPM1A RP4-655C5.7 IGLV3-31 CDY12P CDY13P MRPS16P3 PHF3 ZXDA AP1AR AC009892.2 RP6-166C19.22 SNIP1 USP9YP20 ZNF573 IGHV3-50 RP11-548K12.11 CTC-233O10.1 NDUFB4P7 IGHVIII-25-1
RASGEF1B KB-1582A10.2 ZNF615 FBXL5 NAA30 FBXO33 GAPVD1 IGHVII-65-1 PRMT9 IGKV2-14 TTC21B RP11-272G22.1 AC103563.6 CDK8 GU182357.5 PRIMPOL ICE2 IGHVII-53-1 ZNF595 IGLVVI-22-1 REXO1L11P ETV3 TRAPPC13 TSPY16P ZNF254
RPL35AP12 RNF180 IGLVVII-41-1 PRKD3 SNX13 IGHVIII-47-1 STAG1 RP11-63N3.2 GU182351.11 XKRYP6 OR4A48P RBBP5 IGKV3OR2-5 RP11-715F10.6 RBM27 ELOCP12 ELOCP6 RP11-356K22.1 RPL22P5 RP11-108F14.1 DCLRE1A RP11-375D13.1 THAP9 ARMC2 REXO1L10P
